cytoplasmic microtubule organization
Bos taurus, Gene Ontology annotations

A process that is carried out at the cellular level which results in the assembly, arrangement of constituent parts, or disassembly of structures formed of microtubules and associated proteins in the cytoplasm of a cell.

Identifier: GO:0031122
Synonyms: cytoplasmic microtubule organisation
Parent terms: is a microtubule cytoskeleton organization; is a supramolecular fiber organization
Child terms with annotated genes: astral microtubule organization (5); cortical microtubule organization (5)
Aspect: biological process
Evidence codes: IBA biological aspect of ancestor; IEA electronic annotation; ISS sequence or structural similarity

Genes annotated directly (9):
- CEP126 (centrosomal protein 126): involved in, IEA; IBA
- CHP1 (calcineurin like EF-hand protein 1): involved in, ISS
- CIB1 (calcium and integrin binding 1): involved in, ISS; IEA
- CRIPT (CXXC repeat containing interactor of PDZ3 domain): involved in, ISS; IBA
- HOOK1 (hook microtubule tethering protein 1): involved in, IEA; IBA
- HOOK3 (hook microtubule tethering protein 3): involved in, IEA; IBA
- MAP10 (microtubule associated protein 10): involved in, ISS; IBA; IEA
- RHOA (ras homolog family member A): involved in, ISS; IEA
- SLAIN2 (SLAIN motif family member 2): involved in, ISS; IBA

Genes annotated directly: involved in, IEA (5):
- HOOK2 (hook microtubule tethering protein 2)
- KATNA1 (katanin catalytic subunit A1)
- PCM1 (pericentriolar material 1)
- TUBG1 (tubulin gamma 1)
- TUBG2 (tubulin gamma 2)

Genes annotated directly: involved in, IBA (10):
CAMSAP1 CAMSAP2 CCDC13 CCDC88B CLIP2 CLIP3 DYNC1H1 KATNBL1 TBCB TUBGCP3

Further genes annotated to more specific terms (10):
KPNB1, KANK1, LIMK2, TLN1, PAFAH1B1, MISP, TPPP, PLK1, PPFIA1, KIF21A
